protein deacetylation
Homo sapiens, Harmonizome dataset GO Biological Process Annotations 2015

The removal of an acetyl group from a protein amino acid. An acetyl group is CH3CO-, derived from acetic [ethanoic] acid. (Gene Ontology, GO_0006476)

Link: http://amigo.geneontology.org/amigo/term/GO:0006476
Set type: biological process

Genes (42):
ATXN3L, BAZ2A, BRMS1, BRMS1L, ELK4, HDAC1, HDAC10, HDAC11, HDAC2, HDAC3, HDAC4, HDAC5, HDAC6, HDAC7, HDAC8, HDAC9, HOPX, MORF4L1, MTA2, NACC2, PER1, PER2, PHB1, PRDM5, RCOR1,
REST, SALL1, SFPQ, SIN3A, SIN3B, SIRT1, SIRT2, SIRT3, SIRT4, SIRT5, SIRT6, SIRT7, SMARCAD1, SUDS3, TBL1X, TBL1XR1, TBL1Y
